Gene list: KATOIII
Species: Homo sapiens
Database: Harmonizome dataset CCLE Cell Line Gene CNV Profiles
Set type: cell line
Association: gene-cell line associations by copy number variation of gene across cell lines
Measurement: copy number variation by microarray

High copy number (327):
CTNNB1, ULK4, GPR26, CPXM2, FGFR2, PLPP4, WDR11-DT, CCNJ, ATE1, WDR11, TUSC3, ENTPD1-AS1, CHST15, SULT2B1, PDE11A, CCL4L2, CCL4L1, CCL3L3, CCL3L1, SPATA31C1, TTC3, REXO2, NXPE4, NXPE1, OR8B8,
AIG1, FYRD1, PANX3, SPA17, SIAE, OR8B12, OR8A1, RBM7, NXPE2, MIR100, MIRLET7A2, OR8D4, OR6X1, OR6T1, OR4D5, TMEM225, OR6M1, OR10S1, OR8B3, OR8B2, OR8D2, OR10G7, OR10G4, OR10G8, OR10G9,
OR8G1, OR8G5, OR8D1, VWA5A, HYLS1, PUS3, DDX25, PATE4, STT3A, PATE2, CHEK1, ACRV1, PATE1, EI24, FEZ1, PATE3, CDON, BLID, ABCC6P1, TBCEL, NNMT, C11orf71, USP2-AS1, RNF26, C1QTNF5,
MFRP, USP2, THY1, MCAM, SENCR, FLI1, KCNJ1, KCNJ5-AS1, KCNJ5, TP53AIP1, ARHGAP32, ESAM, VSIG2, MSANTD2, NECTIN1, NRGN, HTR3A, MIR125B1, MIR100HG, RPUSD4, ROBO3, ROBO4, GSEC, SRPRA, SIRAL1,
TIRAP, FOXRED1, DCPS, TMEM218, HEPACAM, HEPN1, CCDC15, APOA5, MIR4697, IGSF9B, MIR4493, SPTBN4, HSPA8, LOC341056, BSX, CLMP, ZBTB16, SNX19, KIRREL3-AS2, GRAMD1B, TMPRSS5, CLDN25, ZW10, CES1P1, BARX2,
BACE1, BACE1-AS, SIK3-IT1, CEP164, HTR3B, RNF214, PCSK7, OR8G2P, LOC100652768, TAGLN, SIDT2, SORL1, APOA4, APOA1, APOC3, PKNOX2, BUD13, ZPR1, NFRKB, TMEM45B, ST3GAL4, ADAMTS15, MIR3167, KIRREL3-AS3, JHY,
APLP2, ST14, ZNF202, USP28, SCN3B, UBASH3B, TMPRSS13, FXYD6-FXYD2, FXYD2, FXYD6, NLRX1, NHERF4, ABCG4, DRC12, VPS11, HMBS, HINFP, H2AX, DPAGT1, C2CD2L, HYOU1, SLC37A4, CBL, PSG3, PRDM10-DT,
PSG6, SPATA19, ADAMTS8, ZBTB44, DSCAML1, B3GAT1, MIR4492, UPK2, B3GAT1-DT, CXCR5, BCL9L, SLC37A2, MIR4301, PTS, PLET1, ANKK1, DRD2, ACAD8, LOC100128239, THYN1, JAM3, NCAPD3, DDX6, TEX12, BCO2,
IL18, SDHD, TIMM8B, TREH, PHLDB1, NCAM1-AS1, TTC12, PRDM10, CRTAM, GRIK4, TRIM29, SC5D, LINC00900, RPS25, TRAPPC4, MIR3656, FDXACB1, RPL23AP64, CFAP68, PSG1, PIH1D2, DLAT, AASDHPPT, KBTBD3, VPS26B,
NCAM1, NKAPD1, TECTA, CRYAB, C11orf52, DIXDC1, HSPB2, HSPB2-C11orf52, FDX1, KIRREL3, IFT46, ARCN1, PAFAH1B2, DDT, LOC649133, TLCD5, POU2F3, DDTL, GLB1L3, MSANTD4, CADM1, ARHGAP20, MPZL3, SCN2B, MPZL2,
JAML, CD3E, SCN4B, SIK3, TMPRSS4, IL10RA, MIR34B, MIR34C, BTG4, POU2AF2, CD3D, GSTT2B, OAF, SMIM35, LOC100132078, ALG9, CENATAC, CD3G, UBE4A, ATP5MG, LAYN, HOATZ, PPP2R1B, CARD18, GRIA4,
CASP4, CARD16, CASP1, CEP57, MTMR2, CARD17P, FAM76B, TTC36, TMEM25, MIR4491, POU2AF1, ZC3H12C, FOXR1, MIR1260B, JRKL, CCDC82, ARHGEF12, LOC100131626, SIK2, RDX, MSI2, CASP12, CASP5, PSG8, C11orf87,
JRKL-AS1, ETS1, POGLUT3, DDX10, ACAT1, LOC643923, CUL5, ELMOD1, ATM, DDI1, NPAT, GUCY1A2, POU2AF3, COLCA1, ALKBH8, FCGBP, SLN, EXPH5, LINC02249, MAML2, GLB1L2, LOC643733, RAB39A, OPCML, C11orf65,
KMT2A, MIR4693

Low copy number (1048):
MPDU1, MARCO, OR2B11, CD68, KCNT2, RAB3GAP2, PCMT1, TAB2, ZC3H12D, SUMO4, PPIL4, NUP43, IMMP2L, DNAH6, SOX15, GINM1, KATNA1, CRADD, LOC441601, OR2C3, GCSAML-AS1, OR2W5, OR2G3, GCSAML, OR2G2,
OR13G1, OR2AK2, OR2W3, OR6F1, OR2L8, OR2T8, OR2M1P, H3C3, H2BC3, SAT2, FXR2, SHBG, ZNF669, VN1R5, LINC02897, ZNF496, MIR3916, LINC01341, NLRP3, SPINK13, C18orf61, MAL, KCNIP3, PROM2, ZNF514,
ZNF2, MRPS5, TRIM43, OR1C1, ATP1B2, AKNAD1, MIR4677, AHCTF1, ZBTB18, OR2L1P, HNRNPU, OR14A16, OR2L5, OR2L2, OR11L1, ADSS2, OR2M5, TNC, ZNF670, ZNF695, ZNF124, COX5B, VWA3B, CNGA3, TRIM43B,
FAHD2A, TXNDC9, LYG1, C2orf15, LIPT1, UNC50, COA5, MGAT4A, LATS1, OR2L3, COX20, TRIM58, SPMIP3, PGBD5, DESI2, LOC255654, APC, CAPN9, C1orf198, SCCPDH, ZNF670-ZNF695, OR2T33, OR2T12, LYG2, GPAT2,
FAHD2CP, SNRNP200, ASTL, CIAO1, TMEM127, STARD7-AS1, STARD7, DUSP2, ITPRIPL1, ADRA2B, ARID5A, NEURL3, MIR3127, CNNM4, ANKRD39, ANKRD23, CNNM3, LMAN2L, FER1L5, KANSL3, CHST10, PDCL3, OR2T1, MITD1, EIF5B,
MRPL30, REV1, TSGA10, COA6, TFB2M, OR2T6, OR2M7, OR14C36, OR2M2, OR2M4, OR2M3, DRC8, EBF1, CNST, EXOC8, SNRPD2P2, SPRTN, GNPAT, LOC149373, TTC13, MIR1182, FAM89A, ARV1, MIR4753, MIR4671,
RBM34, LINC01132, ACTR1B, NCAPH, IL18RAP, MIR4772, IL33R, IL18R1, ZAP70, SEMA4C, FAM178B, RPL31, SNORD89, CNOT11, RNF149, MIR5696, TBC1D8, LONRF2, NMS, F2RL3, SIN3B, INPP4A, LINC01354, IRF2BP2, OR2T4,
CCSER1, CERS6, TRIM67, FSAF1, LOC339529, SPTBN1, AGT, IFI30, PIK3R2, B3GALNT2, MIR1537, GGPS1, TBCE, ARID4B, KCNN1, RPL18A, JAK3, SNORA68, ARRDC2, MIR3188, JUND, IL12RB1, LRRC25, MIR3189, GDF15,
PGPEP1, LSM4, MIR548F3, WIZ, MIR1470, RASAL3, PGLYRP2, MAP1S, UNC13A, C2orf92, CYP4F3, CYP4F22, OR10H5, CYP4F24P, OR10H3, OR10H4, OR7A5, OR7A10, OR7C1, OR7A17, TEKTL1, ZNF333, SLC1A6, CASP14, OR7C2,
OR10H1, UCA1, TMEM182, SLC67A2, SLC9A2, IL1R2, TSNAX, LINC00905, LINC00582, RFX8, CRACDL, LINC00661, HAUS8, NOTCH3, CHERP, COG2, DNASE2, ZBTB38, C19orf44, SNORD41, KLF1, SYCE2, GCDH, JUNB, RTBDN,
RNASEH2A, PRDX2, MAST1, GET3, TRIR, HOOK2, BEST2, CEP170, PALM3, DCAF15, PODNL1, IL27RA, RLN3, BRME1, CC2D1A, FAM32A, RAB8A, CIB3, HSH2D, IER2, STX10, NACC1, LYL1, TRMT1, DISC2,
CATSPERE, MIR639, DNAJB1, MPV17L2, INSL3, B3GNT3, ERO1B, MVB12A, BST2, NXNL1, NID1, GNG4, LYST, PLVAP, NR2F6, OCEL1, USE1, DDA1, GTPBP3, MRPL34, ANO8, PGLS, SLC27A1, USHBP1, ANKLE1,
BABAM1, ABHD8, HOMER3, DDX49, CCDC124, COPE, IQCN, SLC5A5, FCHO1, MAST3, LOC729966, SSBP4, ISYNA1, LINC00184, HEATR1, NXF3, LGALS8-AS1, NIBAN3, CYP4F8, MAP1LC3C, EXO1, OR1I1, HACL2, SYDE1, TMEM131,
IL36R, SMIM7, GIPC1, PTGER1, TPM4, ADGRE5, DDX39A, EPS15L1, EPHX3, BRD4, CALR3, GADD45GIP1, RAD23A, DAND5, FARSA, CALR, FBXW9, DHPS, MAN2B1, WDR83, WDR83OS, TNPO2, RFX1, ADGRL1, LOC100507373,
ASF1B, SAMD1, PRKACA, LOC113230, MIR181D, MIR181C, MIR24-2, MIR27A, NANOS3, MIR23AHG, MIR23A, KLF2, MRI1, C19orf53, YJU2B, ZSWIM4, CHML, OPN3, TP53, CACNA1A, COMP, UBA52, REX1BD, TMEM59L, FKBP8,
KXD1, CRLF1, NDUFB7, ELL, CLEC17A, RAB3A, TMEM221, EDARADD, MIR4427, KCNK1, MAP3K21, IQCK, NR2C2AP, RFXANK, HAPLN4, NCAN, TM6SF2, SUGP2, TMEM161A, NAV2, LGALS8, MEF2B, COLGALT1, BORCS8, BORCS8-MEF2B,
MAP10, IL1R1, FH, OR14I1, ZNF716, MAP4K4, NWD1, PKN1, CPAMD8, TARBP1, ZNF791, KMO, ZNF564, RPS7P5, ZNF442, RGPD4, LINC01106, ZNF799, SDCCAG8, AP1M1, LINC01139, KLHL26, CRTC1, NFIX, ADGRE3,
CERS1, GDF1, RGPD3, PDE4C, LYPD8, PWAR1, SNORD115-1, SNORD115-2, SNORD116-8, SNORD116-6, SNORD116-25, SNORD116-27, SNORD116-21, SNORD116-10, SNORD116-12, SNORD116-24, SNORD116-26, SNORD116-22, SNORD116-23, SNORD116-28, SNHG14, SNORD116-4, SNORD116-1, SNORD116-20, SNORD116-19,
SNORD116-18, SNORD116-11, SNORD116-13, SNORD116-15, SNORD116-14, SNORD116-17, SNORD116-16, SNORD64, SNORD107, SNORD108, PWARSN, PWAR5, SNURF, SNORD115-3, NPAP1, ST6GAL2, MTR, ARMC6, OR10H2, SNORD116-5, SNORD116-7, SNORD116-2, SNORD116-9, SNORD116-3, GREM2,
ADGRE2, ECRG4, SLC9A4, TMEM38A, NPAS2, SNORD115-47, SNORD115-42, SNORD115-45, SNORD115-44, SNORD115-41, SNORD115-23, SNORD115-22, SNORD115-25, SNORD115-24, SNORD115-26, SNORD115-28, SNORD115-40, SNORD115-48, SNORD115-37, SNORD115-33, SNORD115-30, PWAR4, SNORD115-34, SNORD115-35, SNORD115-38,
SNORD115-39, SNORD115-31, SNORD115-32, MYO9B, ZNF433, ZNF763, ZNF709, ZNF491, ZNF440, RGPD4-DT, TSN, TFCP2L1, TECR, SLC5A7, PLGLA, SLC6A10P, SNORD116-29, NDUFA13, YJEFN3, CILP2, TSSK6, SUGP1, SLC25A42, CRIM1, CHCHD5,
POLR1B, TTL, IL37, SLC20A1, FLJ42351, IL1A, IL1B, CKAP2L, NTPCR, PGBD2, FHL2, MRPS9, GPR45, LINC01114, POU3F3, TGFBRAP1, PANTR1, LINC01102, ZNF833P, ZNF823, SNORD115-27, CFAP221, TMEM177, PTPN4, TMEM37,
SNORD115-20, TMEM185B, DBI, ZNF563, AKAP8, ZNF439, ZNF441, TSLIG2, NIFK, UPF1, RNU4ATAC, MAU2, ZC3H6, ACTR3, RGPD8, LOC100499194, MIR4782, ZC3H8, MIR4322, EIF3G, DNMT1, S1PR2, SNORD105, SNORD105B, P2RY11,
SHFL, IL36G, PAX8, PAX8-AS1, IL36A, IL36B, FOXD4L1, IL36RN, MIR4267, SIPA1L2, LOC285000, UXS1, ZNF627, AFF3, LOC389033, LINC01101, SNORD115-14, SNORD115-16, SNORD115-17, SNORD115-21, SNORD115-18, SNORD115-19, SNORD115-15, SNORD115-13, INHBB,
PROC, MIR4783, LIMS2, GPR17, MYO7B, IWS1, SAP130, POLR2D, AMMECR1L, SFT2D3, ZNF20, UBE3A, TMEM87B, MERTK, C2orf76, ANAPC1, DPP10-AS1, CCDC93, DDX18, AKAP8L, INSIG2, ZNF692, ZNF672, ZNF878, ZNF69,
CCDC138, SULT1C2, SH3RF3-AS1, MIR4265, MIR4266, IL38, MIR3123, LPAR2, GMIP, PBX4, ZNF682, EN1, LINC01191, SLC35F5, C1QL2, RDH8, PSD4, RABL2A, MIR3124, ACP5, MAP3K2, ZNF653, MIR4715, ANKRD30BL, ELOF1,
PRKCSH, ODAD3, CNN1, ECSIT, ELAVL3, RGL3, EPOR, SWSAP1, CYP27C1, RAB6C, SCTR, RALB, ERCC3, ZNF625, UGGT1, HS6ST1, WDR33, ZNF44, ZNF788P, OR2T5, ZNF136, ZNF625-ZNF20, BUB1, SOWAHC, ZNF700,
SEPTIN10, EPB41L5, RANBP2, GCC2, SULT1C4, SULT1C3, TIMM29, YIPF2, GALNT2, TMED1, MIR199A1, TMEM205, PLPPR2, RAB3D, ANGPTL8, MIR3679, MAP3K19, ACMSD, CCNT2, CCNT2-AS1, MTLN, SULT1C5P, ATP13A1, ZNF101, LINC00663,
SLC35E1, CLASP1, MIR1181, CDC37, TYK2, PPAN-P2RY11, PPAN, C3P1, ZNG1B, MALL, ZP4, PDE4A, CYP4F11, KIF26B, RAB6C-AS1, FAM95A, ZNF414, PRAM1, ADAMTS10, FBLN7, CDKN2D, KRI1, ATG4D, MIR1238, ZNF443,
S1PR5, ZNF844, ZNF253, MIR638, WDR64, C19orf38, CCDC159, CARM1, KANK2, RAB3GAP1, LOC100507334, MBD3L1, OR7G3, OR7G1, SLC35F3, MUC16, OR1M1, OR7G2, RPS28, NDUFA7, ZNF558, OR2Z1, ACTL9, MRPL4, ZGLP1,
FDX2, RAVER1, ICAM1, COL5A3, ANGPTL6, FBXL12, ZNF846, OR7E24, ZNF699, ZNF559, ZNF177, ZNF559-ZNF177, OR7D4, ZNF812P, ZNF561, ZNF561-AS1, ZNF562, ZNF266, OR7D2, UBL5, PIN1, ZNF426, CD320, LOC100130331, SH3BP5L,
PTPN18, AP1M2, LOC100507600, IMP4, VMA22, QTRT1, SLC44A2, MARCHF2, ANKRD20A8P, RAB11B, MIR4999, ANGPTL4, RAB11B-AS1, HNRNPM, CERS4, TEKT4, LOC442028, ZNF93, ZNF506, CXCR4, DARS1, CHRM3, MIR4748, TSPAN16, SPC24,
DOCK6, DDX11L2, GYPC, ZNF90, CREG2, ICAM5, ICAM4, ZNF121, ZNF560, POTEE, GPR148, EGLN1, CCDC74A, LOC440910, LCT, RAB6D, MCM6, LINC01120, MIR128-1, LINC03124, CCDC74B, MED15P9, ILF3-DT, LOC401010, SNORD115-43,
SNORD115-29, SNORD115-36, SNORD115-11, LIMS1, CYP4F2, KANK3, MYO1F, PRR5, YY1P2, FAHD2B, FAR2P2, LOC641367, ZNF100, NIFK-AS1, DNM2, FAM138B, ZNF726, GPR137B, SNORA14B, TOMM20, ZNF493, LINC00664, SMPD4, OLFM2, ICAM3,
FAM168B, PLEKHB2, AMER3, LOC100287010, UBXN4, TUBA3D, MIR1270, ZNF486, NXPH2, LYPD1, ZNF430, HAVCR1P1, SNORD115-4, GATAD2A, ZNF708, STEAP3, CLEC4G, ARHGEF4, ZNF681, CD209, CLEC4GP1, MIR4784, CDRT15P3, ILF3, SH3RF3,
MZT2A, ZNF85, ZNF714, ZNF431, ZNF43, WASH2P, ZRANB3, WDR35, OR2L13, ZNF254, ZNF738, ZNF626, FCER2, TRAPPC5, MCEMP1, DISC1, TSNAX-DISC1, RPSA2, RETN, PCP2, PET100, STXBP2, CLEC4M, XAB2, SPOPL,
CCBE1, LOC100128573, EDAR, ZNF208, ZNF98, ZNF729, ZNF492, GOLGA2P9, PARP4, EVI5L, FLJ22184, LYPLA2P2, CAMSAP3, CCL25, ZNF676, HNMT, PLD5, SNORD115-6, LOC643201, MBD3L2, MBD3L3, MBD3L4, MBD3L5, ZNF557, SAXO5,
ZNF358, ZNF724, LMTK2, MIR4435-2HG, CTXN1, TIMM44, ZNF675, MACROD2, SNORD115-7, FLJ25758, ARHGEF18, ZNF728, MCOLN1, ZNF91, PEX11G, ATP10A, GLI2, ZNF317, SNRPN, ELAVL1, ZNF99, LRRC8E, SNAPC2, TGFBR3L, FBN3,
BCL2L11, FRMPD2B, NDUFA11, ACSBG2, INSR, NRTN, ALKBH7, CLPP, PSPN, PRR22, CATSPERD, CSTF3-DT, CSTF3, MICOS13, RPL36, HSD11B1L, LONP1, C11orf91, MIR1343, ELF5, FANCF, FBXO3, VMAC, CAPS, DGLUCY,
SNORA11B, PCNX2, CCDC179, GAS2, PAX6, OR2T35, ACER1, MLLT1, GTF2F1, MIR3940, KHSRP, DUS3L, HIPK3, RCN1, EIF3M, DEPDC7, LINC00294, ADGRE4P, SH2D3A, GPR108, TRIP10, SAFB2, CAT, TNFSF14, LOC100128568,
RANBP3, FAR2P1, MAP2K7, OR2T29, SVIP, TUBB4A, DENND1C, CRB3, NAT10, LMO2, R3HDM1, LOC100128714, ZNRF4, SNORD115-8, OR2T2, MIR4747, SLC25A23, SLC25A41, RFX2, PNPLA6, PAX6-AS1, CCDC73, PRRG4, TINCR, TCP11L1,
SLC5A12, LIN7C, BBOX1, CCDC34, BDNF-AS, VAV1, C3, ARL14EP, FSHB, KIAA1549L, APIP, NPHP1, SLC17A6, ANO5, CD70, KEAP1, TNFSF9, UHRF1, ACOXL, PLIN3, CAPRIN1, FUT6, TICAM1
